fatty acid elongation, saturated fatty acid
Xenopus tropicalis, Gene Ontology annotations

Elongation of a saturated fatty acid chain.

Identifier: GO:0019367
Parent terms: is a fatty acid elongation
Aspect: biological process
Evidence codes: IBA biological aspect of ancestor; IEA electronic annotation

Genes annotated directly (1):
- MGC115163 (hypothetical protein MGC115163): involved in, IBA

Genes annotated directly: acts upstream of or within, IEA | involved in, IBA (7):
elovl1, elovl2, elovl3, elovl4, elovl5, elovl6, elovl7
